Organism: Mus musculus
Source: Gene Ontology annotations
Aspect: cellular component
Evidence codes: IEA electronic annotation; ISO sequence orthology

Genes annotated directly (3):
- Arf1 (ARF GTPase 1): is active in, IEA; ISO
- Cerk (ceramide kinase): is active in, IEA; ISO
- Pi4kb (phosphatidylinositol 4-kinase beta): is active in, IEA; ISO

GO term: cytoplasmic side of trans-Golgi network membrane
The leaflet of the trans-Golgi network membrane that faces the cytoplasm, including any protein embedded in, attached to, or peripherally associated with it. This is the site of interaction where cytoplasmic proteins interact with proteins involved in vesicle formation and targeting.
Identifier: GO:0160281
Synonyms: cytoplasmic face of trans-Golgi network membrane; cytoplasmic leaflet of trans-Golgi network membrane; cytoplasmic side of trans-Golgi network
Parent terms: is a cytoplasmic side of membrane; part of trans-Golgi network membrane
